Retinal Degeneration
Homo sapiens, miEAA, MNDR precursor

microRNAs (12):
hsa-mir-1184-1, hsa-mir-124-2, hsa-mir-124-3, hsa-mir-151a, hsa-mir-1972-1, hsa-mir-203a, hsa-mir-371a, hsa-mir-451a, hsa-mir-486-1, hsa-mir-509-1, hsa-mir-663a, hsa-mir-664a
